Organism: Aspergillus nidulans FGSC A4
Source: Gene Ontology annotations
Aspect: biological process
Evidence codes: IBA biological aspect of ancestor; IEA electronic annotation

Genes annotated directly (2):
- candA-C: involved in, IBA; IEA
- candA-N: involved in, IEA

GO term: SCF complex assembly
The aggregation, arrangement and bonding together of a set of components to form the SKP1-Cullin/Cdc53-F-box protein ubiquitin ligase (SCF) complex.
Identifier: GO:0010265
Parent terms: is a protein-containing complex assembly
